# FNTB

Organism: Homo sapiens
Source: miEAA, miRTarBase mature

microRNAs (3):
- hsa-miR-183-5p
- hsa-miR-24-3p
- hsa-miR-346
